Organism: Homo sapiens
Source: DSigDB
Evidence: PubChem bioassay activity

Targets (6):
- BAZ2B (bromodomain adjacent to zinc finger domain 2B): Potency 79.4328 uM
- CYP1A2 (cytochrome P450 family 1 subfamily A member 2)
- DRD2 (dopamine receptor D2)
- HPGD (15-hydroxyprostaglandin dehydrogenase)
- PPARG (peroxisome proliferator activated receptor gamma): Potency 11.8823 uM
- TDP1 (tyrosyl-DNA phosphodiesterase 1): Potency 31.6228 uM

Compound: niflumic acid
